Vascular smooth muscle cell(VSMC), Lung, Lung Adenocarcinoma
Homo sapiens, CellMarker 2.0

Cell Ontology: CL:0000359
Papers: Tumor endothelial cell-derived cadherin-2 promotes angiogenesis and has prognostic significance for lung adenocarcinoma. Molecular cancer 2019 (PMID 30832661)
Tissue: Lung
Condition: Lung Adenocarcinoma

Marker genes (1):
- α-SMA: experiment (PMID 30832661)
